microRNA set: morphogenesis of an epithelial sheet (GO:0002011)
Species: Rattus norvegicus
Database: miEAA, GO Annotations indirect mature

microRNAs (2):
rno-miR-652-3p, rno-miR-133a-5p
